Organism: Rattus norvegicus
Source: Rat Genome Database disease ontology annotations
Evidence codes: ISO sequence orthology

Genes annotated directly (1):
- Cd40 (CD40 molecule): ISO from OMIM; ISO from ClinVar PMID:12593727

Disease: immunodeficiency with hyper IgM type 3
A hyper IgM syndrome that has material basis in mutation in the TNFRSF5 gene, resulting in type 3 hyper-IgM immunodeficiency that is characterized by an inability of B cells to undergo isotype switching, an inability to mount an antibody-specific immune response, and a lack of germinal center formation.
Identifier: DOID:0060023
Synonyms: CD40 deficiency; CD40-RELATED CONDITION; HIGM3; HIGM3 syndrome; Hyper IgM Immunodeficiency Syndrome Type 3; hyper IgM syndrome 3
Parent terms: is a autosomal recessive disease; is a hyper IgM syndrome; is a combined T cell and B cell immunodeficiency
